Relations of Homo sapiens THUMPD3-AS1 in curated interaction databases, through Pathway Commons

THUMPD3-AS1 interacts with APEX1 (BioGRID) [PMID 28986522]; YAP1 (BioGRID) [PMID 31619268].